Organism: Homo sapiens
Source: Harmonizome dataset GO Biological Process Annotations 2023
Set type: biological process
Association: gene-biological process associations from curated gene annotations
Measurement: association by literature curation

Genes (8):
DLG2, HSPB1, KIF5A, KIF5B, KIF5C, MAP1A, MAPK8IP3, RAB27B

Gene list: anterograde axonal protein transport
Link: http://amigo.geneontology.org/amigo/term/GO_0099641
